TASP1 (Homo sapiens): relations recorded in curated interaction databases

TASP1 interacts with APP (BioGRID) [PMID 21832049]; CTBP2 (BioGRID) [PMID 30585266]; CUL4A (BioGRID) [PMID 30945288]; ESR1 (IntAct/BioGRID) [PMID 31527615]; FBXL17 (BioGRID) [PMID 31560077]; GTF2A1 (HPRD) [PMID 16537915]; HDLBP (BioGRID) [PMID 36244648]; HNF4A (BIND) [PMID 14988562]; KMT2A (BioGRID/HPRD) [PMID 12393701, 14636557]; MYC (BioGRID) [PMID 35013218]; PPP1CC (BioGRID) [PMID 30344098]; RAF1 (BioGRID) [PMID 36244648]; TOP3B (BioGRID) [PMID 35748872]; VIRMA (BioGRID) [PMID 29507755].